Organism: Mus musculus
Source: Enrichr library MGI Mammalian Phenotype 2017
Set type: genes associated with a phenotype

Genes (47):
Nhlh2, Scd1, Il18, Tcf7l2, Ntsr1, Pcsk1, Bbs10, Gucy2c, Crtc1, C3, Lclat1, Sim1, Lepr, Sirt1, Snord116, Bscl2, Cep19, Scg5, Prkar2b, Bdnf, Tlr5, Lep, Clps, Adrb3, Mchr1,
Pyy, INS, Fto, Pank1, Irs2, Bbs4, Cbl, Bbs2, Acacb, Npy5r, Cpe, Epm2a, Cltrn, Sdc3, Npy2r, Hnf1a, Mc4r, Pik3ca, Pomc, Brs3, Ceacam1, Rai1

Gene set: MP:0001433 polyphagia
